TG(24:0/24:1(15Z)/24:1(15Z))
Homo sapiens, Harmonizome dataset HMDB Metabolites of Enzymes

Link: http://www.hmdb.ca/metabolites/HMDB47349
Set type: metabolite
Association: protein-metabolite associations by manual literature curation
Measurement: association by literature curation

Genes (34):
P4HB, MOGAT1, PNLIPRP1, MGLL, SLC27A1, APOA5, APOC3, CETP, PNPLA4, MOGAT3, DGAT1, PNPLA3, LPL, CEL, MTTP, LIPA, PNLIPRP2, APOB, CPT1B, MOGAT2, LIPE, PLB1, PNLIP, APOA1, APOE,
APOA4, DGAT2, LIPG, CD36, CPT2, CPT1A, LIPF, LIPC, CES1
